Gene list: SST+ KLHL1+ Layer 5-6 GABAergic Neuron CL0000617
Species: Homo sapiens
Database: Enrichr library Azimuth Cell Types 2021
Set type: marker genes of a cell type
Resource: https://azimuth.hubmapconsortium.org/

Genes (10):
UNC13C, ROBO1, DCN, NDST4, SLC17A8, SOX6, ADAMTS20, KLHL14, ADGRL2, KLHL1
